# N-acetylglucosamine catabolic process

Organism: Sus scrofa
Source: Gene Ontology annotations
Aspect: biological process
Evidence codes: IBA biological aspect of ancestor; IEA electronic annotation

The chemical reactions and pathways resulting in the breakdown of N-acetylglucosamine. The D isomer is a common structural unit of glycoproteins in plants, bacteria and animals; it is often the terminal sugar of an oligosaccharide group of a glycoprotein.

Genes annotated directly (4):
- GNPDA2 (glucosamine-6-phosphate deaminase 2): involved in, IBA
- AMDHD2 (amidohydrolase domain containing 2): involved in, IBA
- GNPDA1 (glucosamine-6-phosphate deaminase 1): involved in, IBA
- NAGK (N-acetylglucosamine kinase): involved in, IEA

Identifier: GO:0006046
Synonyms: N-acetylglucosamine breakdown; N-acetylglucosamine catabolism; N-acetylglucosamine degradation
Parent terms: is a N-acetylglucosamine metabolic process; is a glucosamine-containing compound catabolic process
